Lipogranulomatosis
Homo sapiens, Enrichr library Rare Diseases AutoRIF ARCHS4 Predictions

Set type: genes associated with a disease
Resource: https://amp.pharm.mssm.edu/geneshot/

Genes (200):
TLR2, RELB, CCR5, TGOLN2, SBNO2, PPM1M, GRN, RIPK1, TRAPPC10, RAB7B, PPP1R18, TGFB1, GRK2, DHX58, EMILIN2, CHMP4B, GBP2, GM2A, MAN2B1, TRIM25, TYMP, CCRL2, LAMP1, ARHGAP31, OSCAR,
FLII, MAPKAPK2, IL13RA1, EHD1, CTSD, PLAUR, LAPTM5, OGFR, CSF1R, PFKFB3, PRKCD, RAPGEF1, TNFAIP2, TYK2, CD68, APOBR, CMTR1, ARAP1, PLEKHM2, CHST11, PTPRJ, TMEM127, WDR1, LILRB4, STAT6,
TNFRSF14, GNB2, TLR4, STXBP2, KHNYN, LITAF, TLN1, RAB5C, TBC1D2B, EHBP1L1, ANXA11, EFHD2, PPARD, UPF1, KLF13, TOM1, MVP, TRAF1, NFKB2, SPHK1, TICAM1, THEMIS2, ADORA2A, MINK1, NADK,
UNC93B1, RNF19B, GRAMD1A, TNFRSF1A, ANAPC2, WDR81, ARHGEF11, BCL3, GAA, N4BP1, LRP10, HLA-A, LILRB2, SQOR, GNS, TNIP1, ARHGEF2, CYBB, STK40, LYN, ADGRE2, ABCC1, PPP1R9B, SLC43A2, SEPTIN9,
IFI30, ICAM1, C5AR1, TEP1, SLC6A6, PILRA, ELL, ZNF710, ZYX, METRNL, NCF2, ACSL1, HCK, C3AR1, ZC3H12A, NPL, LILRB3, ITGAX, LASP1, CTDSP1, ABCD1, SH3BP1, CAPZB, USF2, PPP6R1,
OGFRL1, ISY1-RAB43, AMPD3, AP5B1, APH1A, PIM3, STX11, CTSS, CLCN7, MOB3C, FCGRT, B4GALT5, PSAP, CD4, VASP, SUPT6H, MSC, FURIN, ARRB2, DNM2, SIGLEC1, NINJ1, C1QC, SECTM1, CEBPB,
TPP1, SDF4, GNAI2, IGF2R, MYO9B, TMBIM1, TAP1, SIGLEC9, CCR1, PIK3R5, FBRS, GAK, MGAT1, NFKB1, ITGAM, CTSZ, PLEKHO2, TFE3, RPS6KA1, NUCB1, TCIRG1, PNPLA6, CTSB, TNFRSF1B, IFNGR2,
SZRD1, PACSIN2, PTPN1, MPEG1, SLC15A3, PIK3AP1, HELZ2, MYH9, LGALS9, ELF4, RXRA, PICALM, SRC, GRINA, SIRPA, GPR84, RAB35, TLR8, IL10RA, SPI1, CXCL16, FOSL2, CREG1, ZDHHC5, DENND5A
